Organism: Rattus norvegicus
Source: miEAA, miRWalk GO mature

microRNAs (1):
rno-miR-290

microRNA set: GO0051571 positive regulation of histone h3 k4 methylation
